Transcription factor: POU2AF1 (POU class 2 homeobox associating factor 1)
Species: Homo sapiens
Database: ChEA3 tissue library, retina
Content: genes co-expressed with the factor in samples of this tissue

Co-expressed genes (300):
HERC2P8, HERC2P5, MTCO3P31, ACKR2, WFDC11, KCNJ15, AC009299.4, OR11A1, C10orf53, GALR1, TPM4P1, SLC9A4, MTND5P11, PIK3C2G, MGAT4C, RP11-153M7.3, ADAM29, UGT2B15, GNRHR2, ADH4, TOGARAM2, KCNJ6, AC073072.6, GIMAP1, REXO1L1P,
AL023806.1, SPINK1, RP11-159F24.2, CORIN, LST1, NCKAP1L, VNN3P, SLC19A3, MX2, MACC1, S100A7A, PARP15, PLEKHD1, ATP5MGL, L2HGDH, AL596220.1, RP11-74M13.4, CD180, ITGAD, SPC25, ZNF571, SLC44A3-AS1, CCL5, TPH2, ACSM2B,
CHMP1B2P, SHISA9, OPHN1, HHLA2, AC079753.4, ANKLE1, AL354828.1, ZNF675, LINC02898, FAM47E, TIGIT, COG6, CTC-258N23.3, MUC4, MTCO1P1, HSH2D, OR7A5, ZNF670-ZNF695, IFIT2, VWA3B, RPL23AP66, FAM153B, TMC2, SHC4, ZNF519,
TMPRSS11BNL, BTNL8, KLHL33, SPATA17, CFAP92, ITK, FCN1, CD1A, C4orf36, RGS13, ALPK1, PPIAL4G, CYSLTR1, ATP5F1AP10, CCDC122, ABCC9, CFAP54, NHSL2, SCIMP, PAEP, ANKRD20A3P, C5AR1, ZNF665, SIGLEC10, RP11-574M7.1,
CCT6B, MYLK3, GBP4, FPGT-TNNI3K, SLC14A2, FAM169BP, RPL3L, ALG11, NECTIN4-AS1, MARK2P4, DNAH3, USP17L11, RP11-12A20.7, CCL22, MUC3A, EPB41L4A, C16orf54, MTND4P23, ANKRD20A19P, DNAH12, PPP5D1P, GOLGA2P11, DAPK2, TRPV3, POTEC,
FAM124B, SLC28A2, LIMS3, UGT1A1, WTIP, TMEM212, DYNAP, AP000705.8, BTBD19, REL, GRAMD4P3, MTCO2P12, HLA-F, PMM2, APOL4, PLA2G7, MTND2P13, RNF125, GSTO2, TMEM182, ACP3, LECT2, SCGB3A2, ABCC13, FUT2,
SPTLC3, ITGAM, AC073065.3, NLRP11, CFAP69, PLIN5, XAF1, NFX1, OLA1P3, TAC4, MTND5P32, SLC38A6, CTB-167G5.6, ANKS4B, MYO1F, ANKRD44, CYB5R4, RPL21P135, MS4A10, CDNF, LILRA5, PRRG3, HYAL4, TDRD12, ERVW-1,
CTC-281F24.3, IKZF3, BTNL9, CHST12, SLC16A7, HELB, MTCO3P13, KIF6, NAALADL2, RP5-1000K24.2, R3HDM2P2, GPR4, ANKRD20A4P, TRAPPC3L, FBXO40, ANKRD36BP2, GLIPR1L2, RPL23AP82, RP11-307A17.2, ACSM2A, ELAPOR1, OR2T7, CCDC144A, SHISAL2A, FAM106A,
RP11-693N9.2, CDHR3, PTPRC, MTND5P12, CDC20B, MTRFR, MUCL3, EYA3, GPR82, FBXO15, KCNMB1, POTEB, SLC35E3, MC2R, GDPGP1, FBXO24, CDK4P1, MYORG, NR1H4, PRLHR, ZNF630, MS4A2, ZNF383, PCDHA4, PDZD9,
GRIN2B, ORC4, CCNYL2, LINC00431, STRC, HHLA1, SULT1B1, XKR9, FAR2P1, CMSS1, ATP10B, CYLC2, FCRL5, CPN2, RP11-504P24.3, RHOH, HNRNPA1P54, IQCF1, CCL3, GSTM2, BP-21201H5.1, IGFL2, ANKEF1, ZC3H11D, PXYLP1,
RP11-566K19.12, WDPCP, FAM221A, EIF3EP2, CCDC144BP, PDE11A, STK33, MTND5P19, POTEI, SLC11A1, ACSF3, LPO, AC016712.1, MTND5P29, CCDC144NL, ANKRD20A8P, DUX4, CALHM5, MTND5P8, SCML4, GYG2P1, OLR1, ZSCAN30, MORC4, FAM120C,
GLRA3, TNFRSF9, RP11-526A4.1, RP3-499B10.3, C4BPB, KIR3DX1, PNLIPRP1, PON3, KLK2, ZNF44, NUDT9, SUCLG2P4, ADCY4, NXNL2, HYKK, APOB, TCAF2, AL356289.1, OR4A14P, CLLU1, CYP46A1, WHAMMP2, ZNF585B, DNASE1L3, KCNE1
